# autosomal dominant nonsyndromic deafness 3B

Organism: Rattus norvegicus
Source: Rat Genome Database disease ontology annotations
Evidence codes: ISO sequence orthology

An autosomal dominant nonsyndromic deafness that has material basis in mutation in the GJB6 gene on chromosome 13q12.

Genes annotated directly (1):
- Gjb6 (gap junction protein, beta 6): ISO from CTD; ISO from OMIM; ISO from ClinVar PMID:10471490

Identifier: DOID:0110565
Synonyms: autosomal dominant deafness 3B; AUTOSOMAL DOMINANT NONSYNDROMIC HEARING LOSS 3B; DFNA3B
Parent terms: is a autosomal dominant nonsyndromic deafness
